Cell type: Dox(5ng) enriched, Embryoid body
Species: Homo sapiens
Database: singleCellBase
Papers: Expression of RUNX1-ETO Rapidly Alters the Chromatin Landscape and Growth of Early Human Myeloid Precursor Cells
Tissue: Embryoid body

Markers, PMID 32460028 (2):
- CD99 (CD99 molecule (Xg blood group))
- HHEX (hematopoietically expressed homeobox)
